Organism: Homo sapiens
Source: miEAA, NPInter mature

microRNAs (26):
- hsa-miR-1249-3p
- hsa-miR-1251-5p
- hsa-miR-129-5p
- hsa-miR-138-2-3p
- hsa-miR-181b-3p
- hsa-miR-218-1-3p
- hsa-miR-28-3p
- hsa-miR-323a-3p
- hsa-miR-335-3p
- hsa-miR-367-3p
- hsa-miR-372-3p
- hsa-miR-4262
- hsa-miR-486-3p
- hsa-miR-495-3p
- hsa-miR-520a-5p
- hsa-miR-520b-3p
- hsa-miR-520c-3p
- hsa-miR-520d-5p
- hsa-miR-520e-3p
- hsa-miR-532-3p
- hsa-miR-5688
- hsa-miR-582-3p
- hsa-miR-615-3p
- hsa-miR-6835-3p
- hsa-miR-7-2-3p
- hsa-miR-758-3p

microRNA set: RPS25
